Set: xiv
Organism: Homo sapiens
Source: Harmonizome dataset GeneRIF Biological Term Annotations
Set type: biological term
Association: gene-biological term associations from literature-supported statements describing functions of genes
Measurement: association by literature curation

Genes (15):
- SLC26A1 (solute carrier family 26 member 1)
- SLC4A4 (solute carrier family 4 member 4)
- SYT14 (synaptotagmin 14)
- SLC9A3 (solute carrier family 9 member A3)
- COL14A1 (collagen type XIV alpha 1 chain)
- COL12A1 (collagen type XII alpha 1 chain)
- SLC9A2 (solute carrier family 9 member A2)
- CA2 (carbonic anhydrase 2)
- SLC9A8 (solute carrier family 9 member A8)
- CA4 (carbonic anhydrase 4)
- SLC26A6 (solute carrier family 26 member 6)
- CA9 (carbonic anhydrase 9)
- COMP (cartilage oligomeric matrix protein)
- SYT14P1 (synaptotagmin 14 pseudogene 1)
- CA14 (carbonic anhydrase 14)
